Organism: Homo sapiens
Source: Enrichr library Tabula Sapiens
Set type: marker genes of a cell type
Resource: https://tabula-sapiens-portal.ds.czbiohub.org/

Genes (100):
- MT-ND2 (mitochondrially encoded NADH dehydrogenase 2)
- RPL37A (ribosomal protein L37a)
- RPS19 (ribosomal protein S19)
- UBA52 (ubiquitin A-52 residue ribosomal protein fusion product 1)
- PTPRC (protein tyrosine phosphatase receptor type C)
- RPS15A (ribosomal protein S15a)
- RPL23A (ribosomal protein L23a)
- RPL30 (ribosomal protein L30)
- EEF1D (eukaryotic translation elongation factor 1 delta)
- ZFP36L2 (ZFP36 like 2 zinc finger CCCH-type)
- FAU (FAU ubiquitin like and ribosomal protein S30 fusion)
- RPS3A (ribosomal protein S3A)
- RPS27A (ribosomal protein S27a)
- RPS9 (ribosomal protein S9)
- RPL41 (ribosomal protein L41)
- RPS26 (ribosomal protein S26)
- RPL36 (ribosomal protein L36)
- RPL37 (ribosomal protein L37)
- RPL29 (ribosomal protein L29)
- MT-CO2 (mitochondrially encoded cytochrome c oxidase II)
- RPS11 (ribosomal protein S11)
- EIF1 (eukaryotic translation initiation factor 1)
- TMSB4X (thymosin beta 4 X-linked)
- RPS21 (ribosomal protein S21)
- RPL11 (ribosomal protein L11)
- CXCR4 (C-X-C motif chemokine receptor 4)
- RPL39 (ribosomal protein L39)
- B2M (beta-2-microglobulin)
- RPL3 (ribosomal protein L3)
- RPL38 (ribosomal protein L38)
- RPS10 (ribosomal protein S10)
- RPS7 (ribosomal protein S7)
- RPS18 (ribosomal protein S18)
- EEF1B2 (eukaryotic translation elongation factor 1 beta 2)
- RPLP0 (ribosomal protein lateral stalk subunit P0)
- RPS28 (ribosomal protein S28)
- RPL8 (ribosomal protein L8)
- SARAF (store-operated calcium entry associated regulatory factor)
- RPS3 (ribosomal protein S3)
- RPL13A (ribosomal protein L13a)
- MT-ND3 (mitochondrially encoded NADH dehydrogenase 3)
- TPT1 (tumor protein, translationally-controlled 1)
- RPL9 (ribosomal protein L9)
- RPL18 (ribosomal protein L18)
- IL7R (interleukin 7 receptor)
- RPL36AL (ribosomal protein L36a like)
- RPS13 (ribosomal protein S13)
- RPSA (ribosomal protein SA)
- RPL14 (ribosomal protein L14)
- RPL19 (ribosomal protein L19)
- RPS20 (ribosomal protein S20)
- TXNIP (thioredoxin interacting protein)
- FTH1 (ferritin heavy chain 1)
- HLA-B (major histocompatibility complex, class I, B)
- BTG1 (BTG anti-proliferation factor 1)
- RPS4X (ribosomal protein S4 X-linked)
- MT-ND5 (mitochondrially encoded NADH dehydrogenase 5)
- RPL35A (ribosomal protein L35a)
- RPS2 (ribosomal protein S2)
- HLA-A (major histocompatibility complex, class I, A)
- RPS23 (ribosomal protein S23)
- MT-ATP6 (mitochondrially encoded ATP synthase 6)
- RPS14 (ribosomal protein S14)
- RPL27A (ribosomal protein L27a)
- RPS27 (ribosomal protein S27)
- RPS29 (ribosomal protein S29)
- RPL7A (ribosomal protein L7a)
- RPS25 (ribosomal protein S25)
- RPS6 (ribosomal protein S6)
- NACA (nascent polypeptide associated complex subunit alpha)
- RPL34 (ribosomal protein L34)
- RPL35 (ribosomal protein L35)
- RPL12 (ribosomal protein L12)
- TMSB10 (thymosin beta 10)
- RPL21 (ribosomal protein L21)
- GAPDH (glyceraldehyde-3-phosphate dehydrogenase)
- FTL (ferritin light chain)
- RPS8 (ribosomal protein S8)
- SRGN (serglycin)
- RPS24 (ribosomal protein S24)
- MT-CYB (mitochondrially encoded cytochrome b)
- RPL10A (ribosomal protein L10a)
- RPL28 (ribosomal protein L28)
- MT-CO1 (mitochondrially encoded cytochrome c oxidase I)
- RPL32 (ribosomal protein L32)
- PTMA (prothymosin alpha)
- H3-3B (H3.3 histone B)
- RPLP1 (ribosomal protein lateral stalk subunit P1)
- MT-CO3 (mitochondrially encoded cytochrome c oxidase III)
- RPL26 (ribosomal protein L26)
- MT-ND4 (mitochondrially encoded NADH dehydrogenase 4)
- RPL5 (ribosomal protein L5)
- RPLP2 (ribosomal protein lateral stalk subunit P2)
- IFITM2 (interferon induced transmembrane protein 2)
- RPL15 (ribosomal protein L15)
- RPS15 (ribosomal protein S15)
- EEF1A1 (eukaryotic translation elongation factor 1 alpha 1)
- RPL18A (ribosomal protein L18a)
- RPS16 (ribosomal protein S16)
- RPS5 (ribosomal protein S5)

Gene set: Mammary-t Cell
